lysosome organization
Drosophila melanogaster, Gene Ontology annotations

A process that is carried out at the cellular level which results in the assembly, arrangement of constituent parts, or disassembly of a lysosome. A lysosome is a cytoplasmic, membrane-bounded organelle that is found in most animal cells and that contains a variety of hydrolases.

Identifier: GO:0007040
Synonyms: lysosome organisation
Parent terms: is a lytic vacuole organization
Child terms with annotated genes: phagolysosome assembly (6); lysosomal membrane organization (2)
Aspect: biological process
Evidence codes: IBA biological aspect of ancestor; IDA direct assay; IEA electronic annotation; IMP mutant phenotype

Genes annotated directly (8):
- TER94 (Transitional endoplasmic reticulum 94): involved in, IMP PMID:26167652
- Lamtor1 (Late endosomal/lysosomal adaptor, MAPK and MTOR activator 1): involved in, IEA
- Tmem63 (Transmembrane protein 63): involved in, IDA PMID:38388853
- Mitf (mitf): involved in, IMP PMID:26761346
- spin (spinster): involved in, IMP PMID:21518918
- dor (deep orange): involved in, IBA
- mv (mauve): involved in, IBA
- Pdzd8 (PDZ domain containing 8): involved in, IDA PMID:40156832

Further genes annotated to more specific terms (7):
- Vps16B (Vacuolar protein sorting 16B)
- Rab7 (Rab7)
- Atg5 (Autophagy-related 5)
- Snx6 (Sorting nexin 6)
- Atg16 (Autophagy-related 16)
- Svip (small VCP interacting protein)
- Rab14 (Rab14)
